Bergamottin
Homo sapiens, DSigDB

Evidence: ChEMBL activity

Targets (5):
- CYP2D6 (cytochrome P450 family 2 subfamily D member 6 (gene/pseudogene)): Potency 63.1 nM
- TSHR (thyroid stimulating hormone receptor): Potency 12589.3 nM
- CYP2C9 (cytochrome P450 family 2 subfamily C member 9): Potency 31.6 nM
- BACE1 (beta-secretase 1)
- CYP2C19 (cytochrome P450 family 2 subfamily C member 19): Potency 10.0 nM
